Set: Lymph_node (part 1 of 5)
Species: Homo sapiens
Database: Enrichr library Jensen TISSUES
Set type: genes or proteins expressed in a tissue or cell type
Resource: http://tissues.jensenlab.org/

Genes (14811):
RASSF2, RIMS2, GATA3, HMGCR, IRF2BPL, SLC25A51, GRK6, AHDC1, RNF214, LOC100996378, MARCO, PSD3, SRRM4, TMC4, TMEM229B, ADD2, AKNA, LCLAT1, THRB, NUTM2F, AMELX, VIT, MAFF, DSPP, ZFP90,
CDC42EP5, PTPN6, RAP1B, TAF4B, SLC2A3, DNAJC3, TMEM131, RBM47, PRPH, SMARCC1, OR10Q1, RAF1, PCMTD1, NAA80, KXD1, SUPT20H, DIS3L, GRWD1, MANBA, MBD1, MANBAL, UCP1, ATOSB, RUMY3, CASP16P,
SCNN1D, GABRE, GNA13, SPC24, NT5DC2, RPLP2, STK32B, DPCD, CREB3L2, TMEM126B, ZNF814, MAP7D2, BROX, ZBTB49, PGBD1, FAS, IL17C, DNAH6, CUTA, AKAP19, TAF8, CA2, TOMM5, ZNF525, TBC1D1,
ABHD12B, THOC1, ABHD1, ZNF558, CLP1, PKIG, PRKAB1, GTF2E2, PRRX1, EDA, NPS, ZPR1, SP8, DGCR8, ESCO2, ZBTB33, PLA2G3, SPATA33, IMMT, ZBED2, WASF1, MPPE1, ZNF764, ZSCAN32, DCUN1D3,
MAPT, PSAT1, RAB39A, POLD3, JKAMP, TBCC, PAICS, SGPL1, PYGO1, EHF, FBN1, ZNF808, SERPINE1, ANK2, MICU1, C1orf162, GOLGA5, UBE2L6, CYFIP2, SNX31, MOS, CXXC1, RPAP3, LINC02871, NUFIP2,
CSF2RB, TIAM2, DHAS1, PIP5K1A, SLC25A29, IMPDH1, TIMM17A, ZFP42, SLC35A3, NR1H2, ZSWIM7, CAPZA1, SRFBP1, DPAGT1, CBX6, SLC25A46, RNF151, MFN2, ARHGAP5, TENT5A, CORO2B, LRRK2, PHF20L1, SLC25A6, EVC2,
TPPP3, ARSB, POPDC1, ERVFRD-1, RAB42, MFAP1, THBS2, SIRT6, ACOT8, MLEC, LGI3, ZNF80, PRMT2, FAIM2, HPDL, NFX1, MMP11, HAO1, LMF2, GRAP2, RAB18, JADE2, TALDO1, CANX, XYLT1,
SPIN2B, MAP3K20, H2AZ1, MAPKAPK5, OCEL1, TIMM29, MYSM1, CCNK, SNTB2, BFSP1, UROD, UTP4, EHMT1, WNT10A, PDGFC, PARP2, STAT3, VASN, TTC19, CXCL16, ZNF385A, CLIP3, PLEKHH2, ZNF124, FAM184B,
ADO, RPS19BP1, EZH1, BEX4, PHB1, ABCC3, SART3, PRSS55, CRYGD, TMEM14B, GLOD5, TUBGCP2, ABRAXAS1, USP17L20, F8A2, POP7, NAXD, CCN1, COMT, SH2B3, SLC36A1, DPH7, MIR3667HG, RAB33A, AVEN,
ANKRD55, CCNYL1, ARHGAP10, ACOT12, KRTCAP2, TMEM81, NRXN2, KLF11, THSD1, RPS9, VWA2, ZDHHC12, ZC3H7A, OSER1, MRPS17, YKT6, GJB5, TBC1D4, TMEM119, LMNB2, NKTR, ARHGEF16, CFAP157, WDHD1, HS3ST3B1,
IGBP1, ZBTB39, TNFAIP1, ZNF107, SLC35E1, SLC11A1, ITPR1, TRH, FMO4, ZNF528, VAMP1, CLEC4A, KCNH2, AFAP1L1, SLC25A17, SGCB, WDR70, INTU, TREML2, GALNT13, HAUS6, NUAK2, LTN1, PODNL1, FCF1,
TIGD4, LRRC37A3, ATP5MK, ADD3, EML3, ESR2, C10orf71, N4BP3, SH3BGRL2, SKP1, FAM76A, IREB2, RASL12, MAP4K3, PTBP3, ADSS1, RETREG2, NAAA, FARSB, GBP3, RAD51B, HEXIM1, JCAD, MRPL47, AEBP1,
SLC9A8, ADPGK, RUBCN, LRRC73, SCUBE3, ZNF276, ZNF880, MBNL3, LSM5, DDO, CCDC122, CNTN4, BEND5, NEDD1, TLR10, FPR3, CCDC39, GAS2L1, INO80C, DCP2, ATG4C, CCNJL, RNF34, ENPP4, CFTR,
ALS2CL, EDC3, IGLL1, TYMS, ZNF404, NFYA, COX6A1P2, FOXA3, ADGRF4, QARS, GRTP1, CCDC117, TRPM5, CLYBL, ZMYM1, PDK3, FKBP6, EN2, CAPN5, TOGARAM2, NSA2, PTCD2, DAAM1, MPDZ, TBX1,
D6RHG8, TMEM229A, L3MBTL3, RAD54L, ZNF816, PELI1, MALL, DISC1, CAPN3, ZBTB44, WDR54, AUTS2, TMA7, SDCBP, SMIM19, POLR1F, SIGLEC7, SMARCA2, HELB, WWC3, DCPS, CD38, SAMSN1, PFKM, XKRX,
MAN1A2, PRXL2B, ARHGAP28, MMP3, MRPS18A, CRELD1, CHMP4B, MED7, ECE1, MAPK7, USP45, MYO7A, TRIM67, RAPSN, NT5C3B, PTPN11, ZNF548, BET1, PLXNA3, BMP6, DNAJB6, CAPRIN1, DKFZP779J2370, ME1, HMGN1,
NEDD4L, CYP4F12, ZNF28, KLF9, SETD2, RHOBTB3, LYPD2, DDX20, MAFK, PXT1, PMM1, SPOCK1, RPS27L, MCUB, ZNF383, ZNF34, VPS13D, KCNK16, TMEM168, RASGRP2, SLC46A1, ELK1, TIMP3, EFCAB13, RTP2,
CCND2, NOP14, PRR5L, DIP2A, COQ9, PDRG1, CHST3, PA2G4, ANKRD13C, TMEM218, BUB1B, TMPRSS15, MS4A8, NOPCHAP1, KRCC1, ATPAF2, TGFBR2, KDM2B, SEPTIN8, CRTC3, TRAPPC6B, RRP36, INTS13, ATRNL1, RRH,
SOX2, COX6A1, ENTR1, NUP188, MOGAT2, THNSL1, CD274, ZNF468, SEC24B, GRB2, DRAM2, TRMT10A, TDP1, TBC1D8, PDZK1IP1, CD14, RPL37A, ORAI3, NR2F2, PROCR, CIC, FAM216B, SNX6, SPAG16, SCNM1,
OBI1, HECW1, CARD10, EGR3, SLC25A1, MYB, PTPRU, GOPC, ALOX5, LARP6, COBLL1, KCNAB3, MYO3B, DOCK3, ZNF830, RHOU, STRN3, ADAMTS19, WBP2, B4GALT1, CLEC4C, SLC45A4, VEGFC, PRKCQ, SLITRK5,
PHF14, FLT1, GBA1, DEPDC5, NUP43, WASHC4, PPP3CB, ROBO3, CLTRN, CLIP4, PPP1R2, VAV3, MAP3K5, PARD6A, ZNF555, ITPKC, APC2, RUVBL2, KLK14, GOLGA8A, LRIG2, KDM4C, GRIK1, ZBTB22, PUS7L,
ITGAM, SCGB1C1, ERO1B, FBXW11, TEX261, ZNF232, SYNRG, RFX5, CT83, FCHO2, SLC31A1, ATR, P4HA3, ITPRIPL2, FGFR4, TRAF6, NPFF, TMX1, CDK2AP2, RPE, KIF22, SLC25A14, ZBTB34, ZNF510, NIPAL1,
PGM2L1, OR5T3, ETAA1, GTPBP2, PHKA2, HOXC13, DBNL, TRERF1, PSMA3, BLOC1S4, AMTN, PAX5, ESD, HSPH1, KIAA1217, CLEC16A, SUGP2, ARHGAP45, SLC16A3, NPAT, HMCN2, TP53BP2, SMIM7, STRN4, TBC1D10A,
DIPK1B, MKRN1, SLC35E2B, CD81, PCLO, CD37, ZNF622, NANS, PDE6B, NUP50, PLXNA1, STIP1, RPS3A, SETD1A, GPR18, GAL3ST4, PDHX, ZDHHC11, CDC34, SLCO2B1, RAPGEFL1, SLA, TXLNG, COL4A3, SGTB,
WIF1, DLG5, KHDRBS2, CSPG4, NASP, FNBP1, HHEX, ANOS1, FXYD6, KLHL12, RTL4, ARHGDIA, SLC30A8, TADA3, SPATA18, CALML6, APLF, FIBCD1, EXD3, TMEM204, GARIN4, PLCXD2, MYO1G, CYP1A1, HSD17B3,
VCPKMT, MMUT, OTUB1, BCAP31, CD163, FSD2, TPP1, DHX58, ABCC9, STMN3, EFCAB11, USB1, YI029, SLC18A2, CDIP1, RNF14, ALDH3A2, FOXM1, JMY, CNDP2, ATP5PB, FAM120C, CDH12, ZNF189, SAE1,
TBX2, GLT1D1, TADA2A, RABGGTA, CRKL, CTC1, HSPA12B, LUC7L, CFL2, TOR1AIP1, RASGEF1B, NFATC4, MDN1, KHSRP, DCUN1D5, PIK3R5, MNAT1, SRCIN1, MUC20, GOLT1B, BLK, SVEP1, UNC5B, NAB1, ENTPD1,
FAM114A2, RBM17, SCP2D1, MPV17L2, EPHX2, RNASEK, TM4SF1, ZNF649, APOL5, HIKESHI, NUDT9, IMMP1L, SYNDIG1, POU4F3, TMEM255B, MED18, TMC5, CD300LD-AS1, MACIR, MUSTN1, VSTM1, INTS15, ZNF841, HMX3, PROSER2,
LRP5, PEX39, MIA2, SUMO4, CDC37L1, SYNPO2, NISCH, NDUFS2, NRK, MSTN, ETFB, FAM3A, CD207, CRPPA, RPS6KB1, MCUR1, ASAH2B, NIT1, ABT1, PRPF6, ACP2, SLC25A47, RHOQ, GSKIP, CHCHD4,
ZNF644, SRPK3, NOP53, MAP3K15, COPS7B, CTCF, SPTLC3, GALNT1, KIFBP, MASTL, ZBTB37, CRYBA2, TG, LGALS12, LRATD2, MAGEA11, TMEM178A, EGFLAM, SERF1B, SLC26A9, IFT88, LBP, CUEDC2, LBX2, PLAUR,
PNOC, LRRC66, SLC38A10, ZBTB3, LAMB2, IFNAR1, LOXL2, RPL11, PPP1R11, PUSL1, DCLRE1A, MT-CO2, RPS26, AIFM1, PTTG1IP, SPG21, CDR2, NEURL4, CCL28, ELOC, DKK2, PDCD6, ZNF280A, SMIM43, ZFP36L2,
FAM21D, TAF10, EPB41L3, GUCY1A2, ZNF777, STARD9, USP1, TFEC, DDAH1, ZNF563, CACYBP, CCL5, SSBP4, ZNF331, SLC25A18, NFRKB, MTA3, OR5V1, TEX264, NDUFB10, TBL2, FAM110D, GLRX, TMEM35B, TMIGD2,
F2Z353, PFDN1, PHACTR2, KIAA0232, CLTC, RFESD, XBP1, RABEP2, RTBDN, MAB21L4, ZBTB17, ZNF711, ASTL, CAMK1D, ALPL, ITIH2, USP15, LOC100996643, DIPK1A, ATP5PF, IDS, MAGEB4, KRABD5, PSMC1, CAMK1,
GUCY2C, DYNLT1, AKAP17A, FIBIN, SLC22A24, CACNA1D, CXCR2, GPAT2, TEF, RELA, TYROBP, GEMIN7, YWHAG, TARDBP, SAMD7, ZNF319, CDK5R1, MATCAP2, CEP350, PNLIPRP3, SMUG1, EIF6, TRIM73, LRRIQ1, MACROD2,
GPR157, LRCH1, CDK17, CYLC1, CRMP1, GPR15, RELN, SLC4A1, RAE1, VSTM4, GALNTL5, AGMO, NTHL1, CNNM4, RPRD2, RBM46, USP8, GORASP2, ESPL1, MANSC1, EMCN, SMG6, KRABD4, ZNF699, OSTM1,
SBK2, SRMS, HJURP, IRGQ, PPP1R9A, RTP3, STAC2, SUCO, CYRIB, PRRC1, ATP13A2, FGFBP2, CHRM3, H2BC7, NRROS, SACK1H, COQ3, NPIPA3, CMA1, SAR1A, FCGR1BP, EPOP, FEN1, ZNF92, FRMD1,
VTCN1, RTCA, ACTN1, RBP1, DENR, DTNB, ZNF343, HABP4, IL25, MYL12B, ACRBP, NRSN2, KPLCE, UTY, SLC25A16, EML1, CACNB3, CSTPP1, NDUFB8, NGRN, FUT2, TRMO, ZXDA, RPL5, DTX3,
LZTFL1, SP1, ZNF100, TUBA3E, CAAP1, VSTM5, TARS3, PAX4, ELOVL1, ADCY3, GPX7, PRAME, CALD1, PPP2R1A, MYCBP2, FICD, LITAF, GPATCH1, EMILIN2, OR9K2, SDF2L1, CCDC186, WASF3, CES2, BLTP1,
KCTD20, EVC, HTRA3, SLC26A11, ENTPD8, PDIA4, RPS20, PTTG1, CCNB3, MAD2L2, CXCR5, BCORL1, TNFRSF8, SERTAD1, NAT10, GJA5, FEM1C, SLC30A6, FGFRL1, PACC1, CD101, FAM86C1P, FRA10AC1, CS, TRIM7,
NCK2, C20orf144, FST, ZBTB32, RUSC1, IDH3B, ELAPOR2, MRPL11, MRPL14, RGS4, ZNF14, SH3BGR, HDHD5, PARD6B, PADI3, ADAMTS14, CARMIL2, MOB3A, HIBCH, AP3M2, APOO, RHOJ, MRPS25, MPO, CD74,
CELF4, CCNF, SP6, IVD, RPS23, ZXDC, UBE2T, MATK, RNGTT, SLC25A28, SGK1, EPHB4, CT47A12, EIF4A1, THY1, ALDH16A1, BCKDHA, CLSTN3, ST3GAL1, CPEB1, OXSM, TKT, PTGER2, PACS2, TREML1,
SLC25A45, EEFSEC, CNIH2, ADAM32, ANGEL2, SECISBP2L, NOVA1, SUV39H2, PANK3, RPS18, CDC42EP4, UBXN2A, CLTB, GSPT2, CLTA, LRRC42, ENOX2, AQP1, H0Y6Q5, NDUFAB1, SLC38A1, HSPA4L, FREM2, ADGRL4, PAIP2B,
ZNF487, DENND4A, TPH1, LENG8, ZNG1F, ZNF664, RTP4, HGS, FAM120A, SPRING1, YME1L1, ZFPM1, ZFP28, PYGB, EBP, SCUBE2, GCH1, RCOR1, PTPRN2, RFWD3, UQCRQ, PTGES2, CTNND2, WDR89, DNASE1L2,
PGM5, UQCR11, TROAP, SEPTIN6, SUMO3, ELOVL6, FAM20A, RPA2, GSTM1, HSPG2, UBN2, VSIR, USP32, OGT, ANKRD23, SPAG1, USH1G, TAMALIN, LENG9, VPS45, USP28, EIF5B, PNPLA2, DHDDS, ZC4H2,
GAPVD1, TANC1, LCN12, ZNF577, CAPZA2, STK35, STT3B, CA7, ZDHHC16, FCRL6, POR, TEK, CD7, SLC35F3, PRKAR1A, DDHD1, CCNJ, H4C7, PLPPR2, ISCA2, S100B, GOLGA7, ZNF547, HUNK, LPCAT2,
MYO1D, SLX4IP, ZRANB3, C9, DDX51, VXN, SCN1B, LPGAT1, ELAVL2, MECP2, TMEM42, OCIAD1, THUMPD2, SDHC, CFAP299, ZCCHC24, RSF1, C2CD4B, ZGPAT, LRAT, PDIK1L, DNAJB5, TIMM44, MARK2, ST7,
HAVCR2, PIN4, SLC38A2, KCNMB3, RPP25, UBE2NL, MSX1, ATAD3B, FAXC, MAVS, LIN9, ANKRD40, ATP8A1, ECM1, XTBD1, EMC10, IQCE, LRP12, HNRNPA2B1, NDC1, GNB1L, PKNOX2, NKX2-3, KCTD10, TBC1D14,
MSRA, WDTC1, TSC22D2, TUBGCP3, C5AR2, CCNL2, NMI, TWNK, DERL2, RAD17, OAS3, SNTA1, FAM9B, ESCO1, AMPD3, ZBTB5, ZDHHC8, CCNT2, PDHA1, SLC9A7, RPL35, PIKFYVE, CNOT6L, HSPB8, KIAA1958,
MST1, PODN, ERO1A, QPCT, TMEM175, EXD1, RBM7, PPP1R3E, PLTP, MYH15, SLC35D1, XPNPEP3, GABARAP, ZNF81, CLEC4E, ZSCAN23, OTUD6A, NACAD, TSPYL6, NAA10, PRSS37, CLSTN2, EPM2AIP1, PRDM14, PAXIP1,
LMAN1, WIPI1, HEMGN, FANCL, ANKRA2, INTS12, E2F1, ZNF281, ZNF426, SMN2, FGGY, TLR7, FZD2, PRKD2, EWSR1, VAMP8, IL17RA, ACER1, ING3, DUT, SLC38A9, EPB41, CNTF, SLC25A40, MRPL35,
QSOX2, DLGAP2, C9IZ59, ZNF527, DIAPH3, CCDC172, TM4SF4, TMCC3, PSTPIP1, PRMT2IP, PCARE, SPRTN, SLC9A5, NAT9, APPL2, FSD1, ADAM7, MLH3, QPRT, S100A6, SHANK2, GABRP, GALNT6, AP2M1, RRM2,
ARID4A, TMPRSS12, NLRC5, MIDEAS, SPEN, SMC1A, CDCA3, NOTCH2, KIAA1191, ST3GAL4, UTP14A, GNA12, SP4, AGFG2, POLR2I, CHCT1, FAM170A, FZD5, C1QB, TAF5L, TRIM45, NTMT1, CPXM2, CUEDC1, P2RY11,
ARL3, ZNF273, LCN10, EHBP1L1, ZFP14, GCAT, S1PR5, ERICH6B, EPHA2, OGG1, SDAD1, PELO, ARRB1, ABCB1, ANAPC1, B9A007, EIF1, SCAMP2, AHCYL1, GOLGA8O, CTSZ, ATP2C1, CGAS, APOC2, CDC42SE2,
SENP5, BCL7B, TM9SF3, ZNF19, BORA, LDAH, XKR3, TM7SF3, RHEB, ATP2A3, GJA1, PRSS36, GHDC, CSPP1, SRD5A1, IQGAP2, SMARCAD1, TDRKH, RASD1, IL2RA, IDNK, DIPK1C, GPR150, CIART, NBN,
ZNF559, KPNA4, SLC1A7, TSHZ3, C6orf120, SLC2A8, TMEM87B, TMEM44, PAN2, FGD2, ANKRD1, CTRC, DCTN6, ICOS, COX6C, FAM216A, GAMT, KNL1, RIMS4, PSMA8, TMEM9B, MT1G, CTRL, CASC3, TMEM232,
C11orf21, NDRG4, ENTPD7, TMEM143, OTUD5, FFAR4, FANK1, SERPINB1, KLHL8, CDC25B, FKBP9, SMYD2, TARS2, THBD, ACRV1, DSCR4, ZNF675, HEMK1, AXIN2, NDUFB6, CDH9, DES, TCF7, ANKRD26, ASH2L,
STK38L, SLC39A4, CNEP1R1, ADIG, ZNF823, PDE4DIP, MANSC4, ATP6V0E1, NME3, GUK1, SLC68A1, MTTP, SRP9, LONRF1, CASP2, NKAPD1, TMEM38A, PLPP1, ATXN7L1, LRRC8A, CDK11A, CR1L, ZEB2, TREX1, PRR7,
OSGIN2, UST, ACOT7, CALM2, SSH2, CILK1, ALKBH1, CHTF8, UNC119, CRIP3, TF, RRP8, ZNF672, WBP1, CLCF1, ZNF621, CNPY4, NAT16, APOL4, DNM1, C1QTNF7, NMB, HSPBP1, EFCAB5, CERS6,
G6PC3, PPOX, TRIB2, EIF4H, ZBTB11, MTHFD1L, CD2BP2, ZNF420, OAZ2, PLEKHG6, CREB3L1, ZNF780A, FDXR, RASSF3, MRPL15, TCIM, CCL14, TTN, ZNF821, SEC61B, TBC1D3C, CELSR2, SCYL3, RACGAP1, KCTD18,
VCAN, AGXT2, CYP27B1, NUBP2, NDUFAF5, UFD1, MED28, GUSB, HSP90AB1, ZFAND2B, EHD4, SUSD5, CREBBP, PARP1, TCP11L1, DDR2, HS3ST5, HECTD2, IFNGR2, AGAP4, NIT2, B4DH84, LEUTX, TTC7A, SUMO1,
ZDHHC1, PTPRF, ID1, SFRP4, NEU4, CLEC4G, PKD2L1, RPL19, KATNAL1, SLC71A2, HSPA14, GLYR1, AK5, NFATC3, ZNF879, LRRC1, CCDC182, HHAT, SLC29A1, BEND4, TRIM60, TENT4A, ANKRD36C, PIGT, ZW10,
CHD5, MAP2K2, LRRC37A, ARHGAP29, CCDC120, SEMA4C, TEX9, MORN3, UBE2D1, SLC7A6, USP11, ZBTB10, KCTD15, FARP2, MCF2L2, FBXO8, DYSF, NUCB2, FAM199X, BRWD1, NCK1, FCRLB, SPPL3, ATMIN, HLA-DQA2,
CRACR2A, HLA-DMA, C3orf18, MCM9, KAT8, UPK3B, AP1S2, IER2, RNF135, CALR, AAAS, RTN3, COL8A2, IRF2BP1, KIAA1755, NDUFAF3, PUM3, CRYGN, MMP10, MTHFS, HOPX, NDUFS8, POU2F1, LIF, STXBP1,
CAPN6, TMEM200C, SC5D, IL31, GRAPL, VPS8, VCF2, ARK2C, GGT1, OCRL, UBXN6, CCT2, GJD4, ARL6IP6, EIF2AK2, GLDC, BMP2, HAVCR1, CCDC116, TSR1, UBE2W, IHH, EEA1, ALYREF, CWC25,
LIMS4, AMD1, LARGE1, FABP12, ADAMTS5, EIF4EBP3, CLU, GSE1, ZNF324, TRMT44, DTWD2, SLC6A8, SRL, KIF2B, C15orf40, RUNX3, ZNF782, RANBP2, LEPR, COQ2, PDCD4, RNF8, PTPRR, THAP4, ARFIP1,
PLAG1, SPATA31F1, DIAPH2, PWWP2B, DUSP11, SLC35D4, MAD2L1, GALNS, KCNQ3, ACSF3, AGTPBP1, MTFR1L, PPT2, CASQ1, CHKA, VPS53, MGST1, LAPTM4B, ERGIC1, VAPA, AOX1, TGS1, FASTKD5, ZBTB41, OR2T11,
RCOR2, JMJD4, ZNF776, ARPIN, EPHB3, RSPH10B2, TRMU, P4HTM, GYPC, LRRC3B, ZNF329, HOXC4, POGZ, EPS8L2, PSMG3, MERTK, DGKH, XYLT2, SOX13, TCEAL7, CFAP92, HBS1L, NCAPG, HMGXB4, SCP2D1-AS1,
ZNF581, SATB2, SLC18B1, RNF146, ADGRA3, OAT, ZCCHC2, FAM3C, PDZD8, KAT2B, BECN1, GLRA1, DLL4, RAB1B, OS9, TCEAL3, PTPDC1, ZBTB43, CRLF3, EVI2A, CHCHD3, ITGA4, SNAP91, CYP26B1, IGSF8,
RPS14, IL36RN, GRIA3, GPRASP2, PDCD1, CSNK1E, ZFY, LTK, KIF5B, OLFM2, GTPBP3, ARPC5, MORN1, OR2C3, NPFFR2, LXN, A8MZ04, PCDHB5, RGS19, FSAF1, LIPC, OGN, HMGN5, DDR1, TCFL5,
FHOD3, RAP2C, VIM, CTAGE8, PIK3C2B, HMGA2, MORF4L1, MEF2B, IFIT1, RASGEF1A, PPP2R5B, MINDY2, RFK, CCDC154, FNDC4, AXDND1, CFAP96, KGD4, ASCC3, TAF2, PLA2G5, H1-3, DLEU1, PM20D2, ARHGAP39,
TMX2, RARA, RAB21, WDR20, SCN9A, KLK7, SCAF11, HCLS1, SLC61A1, FOXD4L1, CENPBD1P, PTGES3L-AARSD1, E7EN36, ZNF639, VASH2, STAG1, ZNF416, MDK, F13A1, ABCA6, CDC42, CMTM3, EPHB2, LAMP2, SRSF10,
LINC02691, TEX30, TIFA, FNDC11, SRP54, GSTA4, RTN4, PARP11, SAP25, FRK, MAPRE2, PCIF1, APOA4, SYCE3, CCDC34, PMS1, TOE1, E2F3, ITPR3, RUMY1, LIG1, AKAP8, CD248, WDR55, FAM186B,
CNTNAP1, ZNF530, YAP1, PI4K2B, CAP2, MPG, SH2B1, RNF220, ZDHHC23, MESD, SWT1, PSMA1, ZFAND4, NIF3L1, ZNF682, GBP7, CMTM6, WIPF3, RXRG, CTAGE1, ZNF354B, PTGIR, TBC1D26, PTGS1, RIMS1,
GTF2F2, CLUH, PYURF, CCL26, UNC50, MAPKBP1, STYXL1, DYNC1LI2, ZRSR2P1, CCDC9B, RELL2, PLCG1, RPL39L, YWHAQ, CARD19, ATPSCKMT, EPB41L4A, NEIL2, USP54, SH2D4B, STRAP, SLC26A2, KLHL20, WDR83OS, PISD,
WNT7A, GPR137B, BMF, SMC2, CPEB2, STK26, PPM1B, TMEM177, IPCEF1, KRT17, PSMA5, TPRX1, NAPA, TEAD1, AMIGO2, EBPL, GP2, H2AC19, DDX25, PNMA8B, KRT222, PDLIM5, AASDH, CCDC180, POLR3H,
NSMCE1, KM-PA-2, EN1, CFD, LCP1, LINC01556, MMP26, COL10A1, PRICKLE2, FRG1, DUS2, DUS3L, SEC24D, NPPA, LILRA1, YK004, TRIP13, RDH14, PLIN1, STC1, ASIC4, XRCC4, SORT1, COQ6, LGALS9C,
TTI2, HPN, ADGRF5, METTL26, TNFSF18, SCP2, SHMT2, DGAT1, EIF2B4, QPCTL, ALAS1, CYCS, TMEM98, MPZL2, AP5S1, FKBP1A, PPIH, ITGAL, BANF1, SIK1, OR2AK2, LAT, NEK11, SON, UBR5,
CMTR1, MRPS27, MET, PNMA1, NPTN, HIBADH, ATG3, CCNH, ADAMTSL1, RAG2, WNT9A, IFT52, TMED3, CDC27, TSN, NUBPL, SELENON, B2M, SEL1L3, PTPMT1, FZD3, RHOT2, USP29, KDR, PRSS50,
FADS2, TES, UBR1, MPHOSPH10, CLASP2, TADA2B, OR2A4, HAMP, MMP17, MYBBP1A, FAM81A, CPNE5, ARHGEF2, FMO5, CPT1B, PUM1, ID2, STARD6, ALG9, VILL, FAM156A, BRCA1, FKBP8, NRP2, ZDHHC15,
EOLA1, SCPEP1, MAP3K1, GRIA1, NEURL2, SAMD9, GFI1, COG1, SNX21, ZNF827, BLTP2, AGK, TEX26, GPR108, API5, ARHGEF15, UNC13C, CDC42SE1, SPTLC1, ISOC2, KDM5C, FAM27C, LKAAEAR1, HMGCL, CD72,
H3BLX2, ARPC4, ZFHX2, YIPF7, ARMCX6, ZNF345, PPIP5K1, CAMK2D, SLA2, G2E3, ZNF117, HSPB6, SOX8, 61E3, ZDBF2, ERAP1, RPS3, CUL5, DYNC2LI1, COL28A1, ACAD9, CAPN9, OTUD4, PMPCA, SYNJ1,
KLF3, SIPA1L1, UMODL1-AS1, TMC8, ABHD4, DNAJB1, GRHL1, CLEC9A, DDX5, TMEM64, C5orf52, EXOSC10, PUS1, EYA4, DCAF16, PRR33, CCDC150, ABTB1, RPLP1, NR4A3, VSIG10, MKNK2, MSL3, CLCN7, IMPDH2,
CEP128, ZNF257, ECSIT, NAXE, RAD1, GLTP, TMEM54, FCN3, CBR1, UBE4A, SPARCL1, MZT2B, TSHR, ZNF551, MYLK2, LAMC2, HERC1, FIGN, FAM219B, PHGDH, PSMB6, NUP88, TOMM40, MBD3, SMCO2,
ANGPTL1, CACUL1, PYCR1, NTRK2, ITPKB, PLA2G7, TMEM39A, NOBOX, PELI3, FBXO32, RPS2, AMZ1, NT5C1B, TBCK, SETD7, SCFD1, ARF1, PPP1R7, NOC2L, GAREM2, SEMA7A, MAMLD1, PPP2R5D, CASKIN2, THSD4,
TMEM126A, LHX8, B4GALT3, METRN, KIF1A, FBXW12, ALDOB, GAB2, CHAC1, INTS2, TIGAR, FBXO3, SERPINH1, AIG1, KCTD5, TTC24, MCOLN1, ZNF84, RPL21, NSMAF, SRPK2, DNAJB11, TCEAL1, TMEM220, GARNL3,
BBS5, GPC2, TMEM14C, CCDC152, XYLB, CHCHD6, POLR2D, HOXB6, ZFYVE9, SLC25A42, EXTL2, FAM174B, CASTOR2, FOXD4L5, OPHN1, SREK1, ENDOD1, PACSIN3, PLK4, NMNAT3, MED17, VDR, KDELR1, CCL4L1, PLA2G12A,
EBAG9, GON7, PRDX1, TUBGCP4, CES3, RPS6KA4, GINS4, ADORA2A, RIOX2, MKRN3, SGO1, SMURF1, SIRPA, GKAP1, RASA4, WDR35, UBE2O, RBPMS, FAM24A, ZFP36L1, CCNDBP1, SERPINB5, BCL2L1, RTL8A, FLNB,
CRIP2, NAA20, SLC8B1, MYH3, FLRT3, CALHM4, HOXA3, IAH1, PSMC5, RAB10, BNIP1, ATXN3, VPS54, POLR3E, HPF1, MACF1, SH3BGRL, AGR3, ZNF48, GP1BA, SNX14, KLRG2, KCNA6, OSBP2, GRK5,
IFI44L, DUSP10, FAM131C, RPS6KA1, IGDCC4, HIF3A, NECAB3, TTLL6, SPNS1, NAGPA, SATL1, FAM133A, CNPY2, CYBRD1, ADCY6, KCTD2, OMG, ETHE1, CEP19, LSM14B, KIF12, LTB4R2, PITPNA, ARAP2, TESPA1,
ALLC, CCNI2, USP3, BRD4, CCL24, USP13, GNPTG, UQCR10, C16orf96, SPANXN4, MAP1LC3B2, KRTAP8-1, UTP11, AKAP10, DBF4, FAM111B, CELF1, FBF1, PER2, BARHL1, TNNC1, PHOSPHO2, TMEM38B, CETN3, HIPK3,
CA14, DNAJC15, SETMAR, SNX11, C1orf50, PPP6C, EDEM1, TMEM117, ALG1L1P, DLX3, KANSL2, GRHPR, C2CD2, WSB1, RPL3, MAOB, MYL10, ZBED1, PITPNB, NUP133, TOGARAM1, FHIP1B, PDCD2, OSBPL2, TTC22,
CERCAM, NLE1, TMCO6, SPINK4, ANKIB1, DDX55, SCRN1, A1BG, TPST2, CDC42EP1, HAGHL, COMMD4, ATP5MG, CTNNB1, DDB1, HERC4, ARB2A, HOXA5, CCT8, VAMP7, SHANK3, SCN2B, RPS6KB2, OXLD1, CSTF2,
DESI1, TONSL, BRF1, GDPD1, TRMT5, NRN1, VMAC, IL40, CENPE, RNASEL, SMAD2, FXYD3, TGFA, ZNF184, TRABD, ACO2, RUVBL1, R3HCC1L, ALG10, STARD3NL, MRPS22, CTBS, GLIS1, SYCP2L, SPI1,
PGAP6, NELFCD, STARD13, PAG1, FAM133B, SMARCAL1, DNMT3B, NDUFA3, NRN1L, LOC100288966, TRMT2A, VPS26C, KCNIP1, IFT80, NOMO3, CLDN3, ELOB, CD40LG, DZANK1, CLN6, PPP6R2, IDH1, ZNF22, ZNF333, FLOT1,
SOCS4, ADGRG1, CKAP2, EPC1, ENO1, GFPT1, PIP4K2A, SACM1L, KIAA0825, ASPN, SAXO2, SLC6A5, GPNMB, ANKFN1, BRPF3, DKK1, PPFIA3, CCDC102A, RTN4R, FGL2, PTBP2, BHLHE40, ROCK2, C19orf25, JUP,
DEFB127, SPINK6, MRPL48, PRRT2, MTCL3, GPN2, FAM170B, KLHL24, MGAT4B, ZNF287, TP53I11, TRIM71, YIPF5, KIF14, CXCL5, APBA3, SGTA, ALDH6A1, LSMEM2, PLPP6, SERGEF, GOLPH3L, SLC25A38, ZNF445, LIMD1,
AK1, DYM, CEP43, SAP30L, MEAK7, SEC61A1, HDGFL1, STARD4, CST9, NUAK1, SELENOH, CEP85, FGF17, NRIP1, WDR53, GNAI3, ULK4, C5AR1, SCML4, GLOD4, ATP2B3, BUD31, EMP3, CRK, CFAP44,
LRRC8C, AKR7A2, OARD1, NQO1, ZNF135, SPA17, PPP3CA, NLRC4, HBEGF, CPB2, CTSG, COA5, VWCE, IRS1, VPS13A, ALX1, RAI2, COMMD9, RCAN1, CALCOCO2, SMARCE1, RADX, WARS1, CDC14B, STON1,
HM13, METTL18, UBR4, PIK3IP1, KCTD19, MGLL, SCYL2, OGFOD1, KIAA1143, H3-3B, QRSL1, ST20, PRPF3, MAGEC1, PAX3, MDGA2, KAT6A, TNIP2, SUFU, CLMN, SUMF1, CA5B, STARD3, CBY1, CPNE7,
ACADSB, SLX9, TYK2, KRT80, LMTK2, SLC44A3, CCSAP, ZC3HAV1L, AKR1C2, HILPDA, KLRD1, ZNF576, PKN3, TTBK2, TMEM92, EXOSC7, PSMB1, TRMT10C, TRANK1, PCNX4, GDA, WDR26, PRDX4, B3GALT6, GTF2H3,
LDHB, IKBKE-AS1, CFAP90, CD70, PEX10, PAQR7, TRAPPC1, MYCL, S1PR3, STRIP2, SLTM, TMEM74, LRIF1, PRPS2, CES1, LDOC1, DAB1, RHOBTB2, GPR50, MCM4, EIPR1, NACC2, GPX4, ZMAT2, CNR2,
ACAP3, CFAP161, HPS1, PRKACA, CPB1, PINK1, NDFIP2, LRP10, PCNX2, GSTM3, SIGMAR1, TRAPPC10, TOR2A, SGSM3, PCDHB8, DPYSL4, ACBD5, KIF26A, LINC01561, POFUT3, RFTN2, TMEM41A, ACOT9, CCDC159, GTF3C5,
SIRAL2, SFR1, GGA1, ME2, MTMR2, NHLH1, NPLOC4, EID2, MFSD1, CSK, ZNHIT1, SRGN, SIKE1, NFKB1, FAM221B, SCTR, LAT2, PTOV1, CDCA7, BEX2, TBX3, C1QA, KLRC4, KCNK1, TFRC,
ZNF813, IFIT5, PLA2G10, SERPINE2, SMG7, FAM32A, MYH9, MIER2, FLVCR1, HACD3, MBD5, ZBTB46, KTI12, APCDD1, RALGPS1, MARK3, MOB2, LINC03124, NBPF11, ETV6, CTNND1, SPIN4, PHF8, CD58, PELP1,
SACK1A, OXSR1, SIK3, GANAB, USP17L13, SCN4B, ZNF24, DDTL, OR10G7, WTIP, SLC36A4, DYRK1B, MRPS6, PTPRB, ASAP3, SHROOM1, SEMA4B, ZNF474, AKTIP, CDC123, CDV3, PTPN23, TMEM43, TOP1MT, ZBTB45,
CNR1, DDX60, CALM1, CREB1, C4orf46, C1orf52, TMSB4X, I3L0F6, GPR137, POLR3D, SEPTIN10, MINDY1, CPXM1, ISG15, TRAF5, ENTREP2, DENND3, DNAJC21, ARMC5, NOLC1, CARD6, PLXNA2, METRNL, RGS2, AGTRAP,
ATG13, TPM1, AGBL3, C1orf226, PPM1G, POLM, FBP1, SMCO3, TIPARP, MRTO4, MT-ND1, EPHA3, NSD1, SSX2IP, RGS22, LCAT, NME8, AAMDC, SPATA7, CHRAC1, SLC29A3, DNHD1, DNAJC17, UGGT2, SAP30BP,
AUP1, CPSF4, ZSCAN2, RNF215, RTKN2, PXN, ERCC2, DCST1, LRP1, NQO2, SOWAHD, RPA3, RPS10, EXOC2, CDKN2B, NAA16, B4GALNT3, ARHGAP1, RHBDL1, MTMR9, RPL8, MYOM3, ALG3, EIF3D, NPHP3,
UBAP2, MT-ND5, DRC8, PIGZ, ARHGEF25, FMO3, PFKP, BEND7, RPS25, ZNF519, BAIAP3, SOAT1, RNF138, EIF4EBP1, ABHD2, LTA4H, KATNA1, ANKRD6, TPGS2, ACP3, MTERF2, TNFRSF1B, USF3, RPL23A, DNAJC5,
ZBTB7A, FADD, TMEM182, NAPEPLD, DALRD3, ZNF140, TLX2, FUT8, WEE2, C1QBP, TBXT, CCNE1, H3-4, ZNF207, CCN5, KARS1, H2BC3, IRAK1, ADAMTSL3, MACROH2A1, SPATA12, LEFTY2, RBFOX2, RBM22, OGA,
FBXO46, SLC1A5, GOLGA8B, EXOC3L1, CABLES2, RAPGEF3, TERF2, ANKRD42, CPM, RDX, SLC16A6, EDNRA, ZNF396, GCNT4, ETV5, HLA-DPB1, VAMP2, ANKRD2, PURB, GPR132, PKN1, PRTG, KCNT2, PCDH7, MMP23B,
MIF, ZNF233, MAGEF1, LTAP1, PNPO, BTBD2, TMEM216, ABCA10, PCSK7, PCDHAC2, MRPL43, CCNL1, LEAP2, ERN2, GCLM, NINJ1, APAF1, DPH5, EFCAB6, C16orf46, GTF2H2, CNIH4, SERPINF1, SMARCD2, PABPC5,
FCHO1, SYN1, PCYOX1L, CCDC190, COL27A1, KCNMB1, CCDC138, LRP4, TMEM74B, SLC25A43, EVI2B, MDP1, ASAH1, SKA3, RNF115, DNAH17, CRYZ, IPPK, RPS6, USP33, WDSUB1, RAD50, TMBIM6, DYNC1H1, NDUFB2,
TSACC, MYO9A, DYNLL1, LMNB1, JCHAIN, OGFR, PLPP2, PAF1, C4orf33, COX15, KLRG1, NBPF20, PLRG1, RAD51C, MUC1, PWWP2A, LYL1, ZNF787, SEPTIN1, RNASE2, CASZ1, THOC6, NXPE1, CD22, EPB41L1,
TSPAN31, ASPSCR1, ANKRD20A2P, SETBP1, SLC25A32, DOK1, TRABD2A, CNN1, RIPK1, TMEM131L, SNU13, COX18, ZIM3, ZNF215, SP2, ATP6V1A, WDR73, KLHDC9, DBX1, PVR, SDF2, WFDC9, SLC15A4, MSH2, PIK3CD-AS1,
SNRPG, NR3C1, HEXIM2, ATF6, RNF181, CARD14, PLD4, GPR19, MCOLN3, CRYM, RAB30, EGFL8, GALNT10, TNNI1, MIR1-1HG, AGPS, GBP4, SOCS2, SPACA9, LEO1, LAMB1, ZFP82, TCF3, ADGRG4, POU2AF3,
CPT1A, ZNF584, CDR2L, GNB5, DEDD2, MYL6, GADD45B, SMPD2, KIAA1549L, TRAP1, SNRPD3, CALU, GFPT2, EIF2S2, PNKD, TXNL4A, HTATIP2, RNF43, SYT5, DCN, SIGLEC10, PCDH18, BMS1, AVL9, SLC27A4,
POTEC, RNMT, WDFY4, CD1E, PLEK, VAMP5, ZNF25, SMIM11, WSB2, OR51T1, ACTL7B, SH2D3C, DNAJC25, RDH13, AIMP1, SH2D2A, ARMH1, PIGP, TRPT1, YJU2B, STK17A, RAD18, SPRED1, EIF2B2, CD79A,
AIM2, GALK1, H2BC18, CEP250, LY86, SH3KBP1, BRD9, VPS37A, RBM43, TCEAL8, CXCL11, C10orf120, PIERCE1, TENM2, PAFAH1B2, LIN7B, PPARG, ZMYND8, SORL1, RAD23A, ZNF286A, PHF3, ATRAID, METAP1D, EHD1
